Organism: Homo sapiens
Source: miEAA, NPInter mature

microRNAs (61):
- hsa-miR-642a-5p
- hsa-miR-569
- hsa-miR-126-3p
- hsa-miR-323a-3p
- hsa-miR-363-3p
- hsa-miR-138-1-3p
- hsa-miR-2115-3p
- hsa-miR-103b
- hsa-miR-4282
- hsa-miR-3143
- hsa-miR-92a-1-5p
- hsa-miR-410-3p
- hsa-miR-770-5p
- hsa-miR-450b-3p
- hsa-miR-514b-3p
- hsa-miR-557
- hsa-miR-300
- hsa-miR-3125
- hsa-miR-25-3p
- hsa-miR-381-3p
- hsa-miR-92b-3p
- hsa-miR-3129-5p
- hsa-miR-425-3p
- hsa-miR-433-3p
- hsa-miR-369-3p
- hsa-miR-3148
- hsa-miR-507
- hsa-miR-302d-3p
- hsa-miR-409-3p
- hsa-miR-141-3p
- hsa-miR-33a-3p
- hsa-miR-32-3p
- hsa-miR-575
- hsa-miR-1303
- hsa-miR-3163
- hsa-miR-618
- hsa-miR-584-5p
- hsa-miR-514a-3p
- hsa-miR-2053
- hsa-miR-877-3p
- hsa-miR-543
- hsa-miR-3145-3p
- hsa-miR-302c-3p
- hsa-miR-203a-3p
- hsa-miR-508-3p
- hsa-miR-199b-3p
- hsa-miR-570-3p
- hsa-miR-302b-3p
- hsa-miR-199a-3p
- hsa-miR-374a-3p
- hsa-miR-367-3p
- hsa-miR-509-3p
- hsa-miR-494-3p
- hsa-miR-656-3p
- hsa-miR-205-3p
- hsa-miR-376c-3p
- hsa-miR-222-3p
- hsa-miR-200a-3p
- hsa-miR-1208
- hsa-miR-374b-3p
- hsa-miR-380-3p

microRNA set: LMBRD1
